# LNPEP

Organism: Homo sapiens
Source: miEAA, NPInter mature

microRNAs (62):
- hsa-miR-1207-3p
- hsa-miR-1228-3p
- hsa-miR-1245a
- hsa-miR-127-3p
- hsa-miR-1323
- hsa-miR-138-2-3p
- hsa-miR-142-3p
- hsa-miR-144-3p
- hsa-miR-148a-3p
- hsa-miR-148b-3p
- hsa-miR-152-3p
- hsa-miR-181a-3p
- hsa-miR-181b-5p
- hsa-miR-181d-5p
- hsa-miR-183-3p
- hsa-miR-186-3p
- hsa-miR-204-5p
- hsa-miR-211-5p
- hsa-miR-2116-3p
- hsa-miR-22-3p
- hsa-miR-223-3p
- hsa-miR-30e-3p
- hsa-miR-3133
- hsa-miR-3163
- hsa-miR-3168
- hsa-miR-320a-3p
- hsa-miR-320b
- hsa-miR-320c
- hsa-miR-320d
- hsa-miR-340-3p
- hsa-miR-361-3p
- hsa-miR-374a-3p
- hsa-miR-374b-3p
- hsa-miR-384
- hsa-miR-4270
- hsa-miR-4277
- hsa-miR-431-3p
- hsa-miR-532-3p
- hsa-miR-542-3p
- hsa-miR-544b
- hsa-miR-548a-5p
- hsa-miR-548b-3p
- hsa-miR-548c-3p
- hsa-miR-548d-3p
- hsa-miR-548h-5p
- hsa-miR-548i
- hsa-miR-548j-5p
- hsa-miR-548l
- hsa-miR-548o-3p
- hsa-miR-548w
- hsa-miR-551b-3p
- hsa-miR-5590-3p
- hsa-miR-590-3p
- hsa-miR-600
- hsa-miR-610
- hsa-miR-615-3p
- hsa-miR-630
- hsa-miR-652-3p
- hsa-miR-656-3p
- hsa-miR-744-3p
- hsa-miR-877-3p
- hsa-miR-9-3p
